septin complex
Danio rerio, Gene Ontology annotations

A protein complex containing septins. Typically, these complexes contain multiple septins and are oligomeric.

Identifier: GO:0031105
Parent terms: is a protein-containing complex; part of cell cortex; part of septin cytoskeleton
Aspect: cellular component
Evidence codes: IBA biological aspect of ancestor; IEA electronic annotation; ISS sequence or structural similarity

Genes annotated directly (2):
- septin15 (septin 15): part of, IEA; IBA
- septin3 (septin 3): part of, ISS; IBA

Genes annotated directly: part of, IBA; IEA (6):
septin12, septin2, septin5b, septin6, septin9b, zgc:63587

Genes annotated directly: part of, IBA (6):
si:ch211-285c6.1, si:ch73-170d6.2, septin8b, septin8a, si:dkey-88n24.11, si:ch211-282j17.13

Genes annotated directly: part of, IEA (5):
- septin4b (septin 4b)
- septin4a (septin 4a)
- septin7b (septin 7b)
- septin9a (septin 9a)
- septin5a (septin 5a)
